GO term: activated T cell proliferation
Species: Homo sapiens
Database: Gene Ontology annotations
Description: The expansion of a T cell population following activation by an antigenic stimulus.
Identifier: GO:0050798
Synonyms: activated T lymphocyte proliferation; activated T-cell proliferation; activated T-lymphocyte proliferation; proliferation of activated T cells
Parent terms: is a T cell proliferation
Aspect: biological process
Evidence codes: IDA direct assay; IMP mutant phenotype

Genes annotated directly (1):
- BTN3A1 (butyrophilin subfamily 3 member A1): involved in, IMP PMID:21918970

Shown not to apply (2):
- CADM1 (cell adhesion molecule 1): involved in, IDA PMID:15811952
- CRTAM (cytotoxic and regulatory T cell molecule): involved in, IDA PMID:15811952
